# miR-79-3p/9a-3p

Organism: Drosophila melanogaster
Source: TargetScan Fly 7.2
Method: predicted from conserved seed matches in 3' UTRs; 8mer sites are usually the strongest, then 7mer-m8 and 7mer-A1

Predicted targets whose best site is 7mer-a1 (209):
a6, ago, AGO1, Alk, alka, alpha-Man-IIb, Amph, aop, AP-1sigma, Asph, aux, baz, bc10, bgm, Brd, brk, brp, Bsg, BuGZ, Ca-beta, Cad96Ca, CanB, Cbp53E, CDase, CdGAPr,
Cf2, CG10019, CG10809, CG11044, CG11414, CG11537, CG12025, CG12121, CG12290, CG12541, CG12822, CG13272, CG13606, CG13630, CG13634, CG13739, CG13954, CG14043, CG14186, CG14234, CG14883, CG14960, CG1513, CG15643, CG1578,
CG16700, CG16798, CG30392, CG30419, CG3078, CG31468, CG31687, CG31688, CG32085, CG32278, CG32547, CG32982, CG33143, CG34357, CG3630, CG3961, CG42260, CG42327, CG42340, CG42674, CG42750, CG43066, CG43707, CG44422, CG45002,
CG45086, CG4596, CG4882, CG5276, CG5447, CG5521, CG5612, CG5639, CG6051, CG7011, CG7556, CG7772, CG7781, CG8301, CG8468, CG8726, CG8841, CG8993, chinmo, chn, cm, Cngl, corto, Cyp6a18, DAT,
dock, Dora, Dpp10, dpr6, Dscam1, dtn, E(spl)m3-HLH, E(spl)m4-BFM, E(spl)m5-HLH, E(spl)m7-HLH, E(spl)malpha-BFM, E(spl)mgamma-HLH, Efa6, Eip74EF, emc, Fas1, fdl, fmt, form3, Frq1, Frq2, frtz, fus, fz, garz,
Ggamma1, glob1, Glut4EF, GPHR, hbt, HisT, Hk, hpo, ics, inc, kek6, Klp98A, krz, kuz, l(3)L1231, LanB2, lilli, Liprin-alpha, mAChR-A, MCU, Mef2, Mkk4, Mlf, msl-1, mub,
Myc, nAChRalpha3, nahoda, Nckx30C, ND-B14.5B, nerfin-1, Nf1, Nulp1, ort, Osi9, Pbp95, pcs, pHCl-1, Pka-C1, ps, PsGEF, Rab3-GEF, RASSF8, Rbp6, Reg-5, Rgk3, RhoGAP100F, RhoGAP18B, rib, ric8a,
ro, RSG7, sbb, scpr-B, scrt, Sdr, shakB, Shaw, side-VIII, sli, sm, Socs44A, Srpk79D, ssp2, stet, stx, subdued, svr, Syt12, Syt14, Tango11, Tango9, Teh4, Tep3, Timp,
tipE, Tl, toc, Tom, trio, Usf, Usp16-45, Vav, witty

Predicted targets whose best site is 7mer-m8 (75):
- loaf (lost and found)
- fred (friend of echinoid)
- CG3704 (uncharacterized protein)
- CG34353 (uncharacterized protein)
- Prp5 (pre-mRNA processing factor 5)
- E(Pc) (Enhancer of Polycomb)
- enc (encore)
- trol (terribly reduced optic lobes)
- CG15118 (uncharacterized protein)
- Trpml (Transient receptor potential cation channel, mucolipin)
- Galphaq (G protein alpha subunit q)
- sff (sugar-free frosting)
- CG17807 (uncharacterized protein)
- Set8 (SET domain containing 8)
- TM4SF (Transmembrane 4 superfamily)
- Naam (Nicotinamide amidase)
- sev (sevenless)
- pigs (pickled eggs)
- CG4497 (uncharacterized protein)
- dally (division abnormally delayed)
- Gadd45 (Growth arrest and DNA damage-inducible 45)
- CycT (Cyclin T)
- Eip78C (Ecdysone-induced protein 78C)
- porin (porin)
- Rnf146 (Ring finger protein 146)
- ttv (tout-velu)
- Sema1a (Semaphorin 1a)
- sn (singed)
- stj (straightjacket)
- Achl (Achilles)
- CG31191 (uncharacterized protein)
- Nrx-1 (Neurexin 1)
- Ppa (Partner of paired)
- da (daughterless)
- MKP-4 (MAPK Phosphatase 4)
- CG13293 (uncharacterized protein)
- Spn (Spinophilin)
- Tm1 (Tropomyosin 1)
- Tob (Transducer of ERBB2)
- CG14441 (uncharacterized protein)
- scramb2 (scramblase 2)
- CG43394 (uncharacterized protein)
- nAChRalpha5 (nicotinic Acetylcholine Receptor alpha5)
- Cep97 (Centrosomal protein 97kDa)
- Mtpalpha (Mitochondrial trifunctional protein alpha subunit)
- CG14194 (uncharacterized protein)
- Tpst (Tyrosylprotein sulfotransferase)
- CG8944 (uncharacterized protein)
- VGlut (Vesicular glutamate transporter)
- Dyb (Dystrobrevin)
- CG42638 (uncharacterized protein)
- CG2186 (uncharacterized protein)
- Pp2B-14D (Protein phosphatase 2B at 14D)
- mei-P26 (meiotic P26)
- atlas (atlas)
- fwd (four wheel drive)
- Fas2 (Fasciclin 2)
- Naa60 (N(alpha)-acetyltransferase 60)
- orion (orion)
- Rbpn-5 (Rabaptin-5)
- Atf3 (Activating transcription factor 3)
- Su(Tpl) (Suppressor of Triplolethal)
- sina (seven in absentia)
- Atg18b (Autophagy-related 18b)
- CG3777 (uncharacterized protein)
- nito (spenito)
- Pde8 (Phosphodiesterase 8)
- beat-Ic (beaten path Ic)
- CG14015 (uncharacterized protein)
- Zdhhc8 (Zinc finger DHHC-type containing 8)
- Rbfox1 (RNA-binding Fox protein 1)
- pns (pinstripe)
- out (outsiders)
- p53 (p53)
- Cyp12d1-p (Cytochrome P450 12d1 proximal)

Predicted targets whose best site is 8mer (137):
sas, CG13344, Hs3st-B, CG1317, CG3308, para, Cdc50, Gycbeta100B, CG15080, Slip1, TTLL5, bcd, alpha-Est10, CG12091, CG5280, CG32206, CG43373, Ace, Swim, spdi, Pura, CG9518, RtGEF, Dgk, Nepl18,
Hr38, net, bap, Mipp1, CG6656, Cln7, Wsck, CG10936, CG7884, Kua, CG8837, Corin, aqz, cv-2, Pde1c, ASPP, Irk1, CG14005, CG31145, CG8192, Helz, CG13743, CG14478, CG33090, Rabex-5,
Sur-8, DCP2, CG5516, SK, CG17974, Psa, Osi7, C15, SLC5A11, Smurf, Syx17, CG32767, hid, mino, red, CG42557, CG3448, mamo, CG4619, CG13685, Pvr, GABA-B-R1, Vrp1, IKKbeta, Agpat2,
Herc4, Mrp5, heix, PKD, MRP, Nrt, cue, CG8195, Atet, Cht6, Shab, Gtpx, dikar, bin3, fz4, vvl, l(3)neo38, CG13578, Nadsyn, jv, luna, TyrR, CG8516, Cks85A, babo,
Ts, Ret, bab2, sosie, Nepl4, wdb, Srp14, dhd, Spx, CG12155, fz3, CG10359, RalGPS, lqf, loco, Np, CG42558, CG46310, Upf2, Ppcs, La, CG8745, dco, CG11529, SmydA-3,
CG4558, CG6959, Camta, CycY, RN-tre, CG42788, CG33521, Fitm, FMRFaR, CG42540, ProRS-m, alpha-Est9
